negative regulation of glycogen catabolic process (GO:0045818)
Homo sapiens, miEAA, GO Annotations indirect mature

microRNAs (3):
- hsa-miR-544a
- hsa-miR-432-5p
- hsa-miR-412-3p
